GO term: autoinducer AI-2 transmembrane transport
Species: Rattus norvegicus
Database: Gene Ontology annotations
Description: The process in which (2R,4S)-2-methyltetrahydrofuran-2,3,3,4-tetrol (autoinducer AI-2) is transported across a membrane. AI-2 is produced by prokaryotes and is believed to play a role in quorum sensing.
Identifier: GO:1905887
Synonyms: (2R,4S)-2-methyltetrahydrofuran-2,3,3,4-tetrol transmembrane transport; AI-2 transmembrane transport; autoinducer 2 transmembrane transport
Parent terms: is a polyol transmembrane transport
Aspect: biological process
Evidence codes: IBA biological aspect of ancestor

Genes annotated directly (1):
- Tmem245 (transmembrane protein 245): involved in, IBA
